spermatid differentiation
Xenopus tropicalis, Gene Ontology annotations

The process whose specific outcome is the progression of a spermatid over time, from initial commitment of the cell to a specific fate, to the fully functional differentiated cell.

Identifier: GO:0048515
Synonyms: spermatid cell differentiation
Parent terms: is a developmental process involved in reproduction; is a cellular process involved in reproduction in multicellular organism; is a cell differentiation; part of spermatogenesis
Child terms with annotated genes: spermatid development (29)
Aspect: biological process
Evidence codes: IEA electronic annotation

Genes annotated directly (1):
- nme5 (NME/NM23 family member 5): acts upstream of or within, IEA

Further genes annotated to more specific terms (28):
adgb abhd2 cfap157 yif1b ttll5 cfap61 tdrd5 tpgs1 rsph1 ttc12 drc7 cfap206 ropn1l agfg1 sycp3 rfx2 sec23ip cfap65 pld6 armc2 cfap47 fndc3a spef2 ttll1 cfap43
iqcg dnah12 cfap44
